Phenotype: Flattened radial epiphyses
Species: Homo sapiens
Database: Human Phenotype Ontology gene annotations
Identifier: HP:0004002
Parent terms: is a Flattened epiphysis; is a Abnormal radial epiphysis morphology

Genes with this phenotype in their diseases (1):
- SLC26A2 (solute carrier family 26 member 2): Multiple epiphyseal dysplasia type 4 (ORPHA:93307, occasional)
